NAD-cap decapping
Aspergillus nidulans FGSC A4, Gene Ontology annotations

Cleavage of the 5'-NAD-cap of an RNA. The NAD-cap is present at the 5'-end of some RNAs in both bacetria and eukaryotes. While it promotes RNA stability in bacteria, it promotes RNA decay in eukaryotes.

Identifier: GO:0110155
Parent terms: is a RNA decapping
Aspect: biological process
Evidence codes: IBA biological aspect of ancestor; IEA electronic annotation

Genes annotated directly (1):
- rai1: involved in, IBA; IEA
